ZNF362 (Homo sapiens): relations recorded in curated interaction databases

ZNF362 interacts with ANKRA2 (IntAct) [PMID 35044719]; APEX1 (BioGRID) [PMID 34079125]; AR (IntAct/BioGRID) [PMID 33640491]; ARHGEF19 (IntAct/BioGRID) [PMID 32203420]; ASF1A (BioGRID) [PMID 34079125]; BRD3 (BioGRID) [PMID 30554943]; CBX3 (BioGRID) [PMID 34079125]; CDC14B (IntAct/BioGRID) [PMID 27880917]; CENPA (BioGRID) [PMID 34079125]; CIC (BioGRID) [PMID 29844126]; COIL (BioGRID) [PMID 34079125]; CPSF1 (BioGRID) [PMID 29395067]; ELAVL1 (BioGRID) [PMID 19322201]; FBXO38 (BioGRID) [PMID 30804394]; H2BC10 (IntAct/BioGRID) [PMID 25281560, 34079125]; H2BC4 (IntAct/BioGRID) [PMID 25281560, 34079125]; H2BC6 (IntAct/BioGRID) [PMID 25281560, 34079125]; H2BC7 (IntAct/BioGRID) [PMID 25281560, 34079125]; H2BC8 (IntAct/BioGRID) [PMID 25281560, 34079125]; H3-3A (BioGRID) [PMID 36089195]; H3-3B (BioGRID) [PMID 36089195]; H3C1 (BioGRID) [PMID 36089195]; H3C10 (BioGRID) [PMID 36089195]; H3C11 (BioGRID) [PMID 36089195]; H3C12 (BioGRID) [PMID 36089195].
ZNF362 interacts with H3C2 (BioGRID) [PMID 36089195]; H3C3 (BioGRID) [PMID 36089195]; H3C4 (BioGRID) [PMID 36089195]; H3C6 (BioGRID) [PMID 36089195]; H3C7 (BioGRID) [PMID 36089195]; H3C8 (BioGRID) [PMID 36089195]; HNRNPL (BioGRID) [PMID 28611215]; LMNB1 (BioGRID) [PMID 34079125]; MYC (BioGRID) [PMID 36424410]; MYCN (BioGRID) [PMID 35013218]; NOTCH2 (BioGRID) [PMID 33961781]; PARP1 (BioGRID) [PMID 34079125]; PLEKHA4 (BioGRID) [PMID 31091453]; POLR1G (BioGRID) [PMID 34079125]; PRC1 (BioGRID) [PMID 31586073]; PRNP (BioGRID) [PMID 36543142]; RNF4 (BioGRID) [PMID 29180619]; SNRNP40 (BioGRID) [PMID 37689310]; SOX2 (BioGRID) [PMID 28794006]; SUMO1 (IntAct) [PMID 17000644]; TAF1 (BioGRID) [PMID 31753913]; TERF2IP (BioGRID) [PMID 34079125]; TLE3 (BioGRID) [PMID 37689310]; TLK2 (IntAct) [PMID 33323470]; XRCC6 (BioGRID) [PMID 30585729].
ZNF362 interacts with ZMYM2 (BioGRID) [PMID 32891193]; ZNF330 (BioGRID) [PMID 34079125].